# precorrin-4 C11-methyltransferase activity

Organism: Pseudomonas aeruginosa PAO1
Source: Gene Ontology annotations
Aspect: molecular function
Evidence codes: IEA electronic annotation

Catalysis of the reaction: S-adenosyl-L-methionine + precorrin-4 = S-adenosyl-L-homocysteine + precorrin 5.

Genes annotated directly (1):
- cobM (precorrin-4 C(11)-methyltransferase): enables, IEA

Identifier: GO:0046026
Parent terms: is a S-adenosylmethionine-dependent methyltransferase activity
